Organism: Mus musculus
Source: MSigDB 2026.2.Mm, GO biological process

Members (69):
- Abi2 (abl interactor 2)
- Abi3 (ABI family member 3)
- Abi3bp (ABI family member 3 binding protein)
- Actr2 (actin related protein 2)
- Actr3 (ARP3 actin-related protein 3)
- Adam10 (a disintegrin and metallopeptidase domain 10)
- Afdn (afadin, adherens junction formation factor)
- Arc (activity regulated cytoskeletal-associated protein)
- Arhgap32 (Rho GTPase activating protein 32)
- Arhgap33 (Rho GTPase activating protein 33)
- Arhgap44 (Rho GTPase activating protein 44)
- Baiap2 (brain-specific angiogenesis inhibitor 1-associated protein 2)
- Bhlhb9 (basic helix-loop-helix domain containing, class B9)
- Camk2b (calcium/calmodulin-dependent protein kinase II, beta)
- Caprin1 (cell cycle associated protein 1)
- Caprin2 (caprin family member 2)
- Cask (calcium/calmodulin dependent serine protein kinase)
- Cdk5 (cyclin dependent kinase 5)
- Cdk5r1 (cyclin dependent kinase 5, regulatory subunit 1)
- Cfl1 (cofilin 1, non-muscle)
- Cttn (cortactin)
- Cux2 (cut-like homeobox 2)
- Dbn1 (drebrin 1)
- Dhx36 (DEAH-box helicase 36)
- Dnm1l (dynamin 1-like)
- Dnm3 (dynamin 3)
- Dock4 (dedicator of cytokinesis 4)
- Dtnbp1 (dystrobrevin binding protein 1)
- Eef2k (eukaryotic elongation factor-2 kinase)
- Efna1 (ephrin A1)
- Elmo2 (engulfment and cell motility 2)
- Epha4 (Eph receptor A4)
- Ephb2 (Eph receptor B2)
- Grm5 (glutamate receptor, metabotropic 5)
- Il1rapl1 (interleukin 1 receptor accessory protein-like 1)
- Itpka (inositol 1,4,5-trisphosphate 3-kinase A)
- Kalrn (kalirin, RhoGEF kinase)
- Kif1a (kinesin family member 1A)
- Lrp8 (low density lipoprotein receptor-related protein 8, apolipoprotein e receptor)
- Lrrk2 (leucine-rich repeat kinase 2)
- Lzts3 (leucine zipper, putative tumor suppressor family member 3)
- Mapre3 (microtubule-associated protein, RP/EB family, member 3)
- Marcks (myristoylated alanine rich protein kinase C substrate)
- Mfn1 (mitofusin 1)
- Mfn2 (mitofusin 2)
- Ngef (neuronal guanine nucleotide exchange factor)
- Nlgn1 (neuroligin 1)
- Nlgn3 (neuroligin 3)
- Opa1 (OPA1, mitochondrial dynamin like GTPase)
- Pafah1b1 (platelet-activating factor acetylhydrolase, isoform 1b, subunit 1)
- Pak3 (p21 (RAC1) activated kinase 3)
- Pdlim5 (PDZ and LIM domain 5)
- Ppfia2 (protein tyrosine phosphatase, receptor type, f polypeptide (PTPRF), interacting protein (liprin), alpha 2)
- Ppp1r9a (protein phosphatase 1, regulatory subunit 9A)
- Pten (phosphatase and tensin homolog)
- Ptprd (protein tyrosine phosphatase receptor type D)
- Reln (reelin)
- Shank3 (SH3 and multiple ankyrin repeat domains 3)
- Sipa1l1 (signal-induced proliferation-associated 1 like 1)
- Slc30a1 (solute carrier family 30 (zinc transporter), member 1)
- Smad3 (SMAD family member 3)
- Srcin1 (SRC kinase signaling inhibitor 1)
- Stau2 (staufen double-stranded RNA binding protein 2)
- Tanc2 (tetratricopeptide repeat, ankyrin repeat and coiled-coil containing 2)
- Tiam1 (T cell lymphoma invasion and metastasis 1)
- Ube3a (ubiquitin protein ligase E3A)
- Xlr3b (X-linked lymphocyte-regulated 3B)
- Xlr4b (X-linked lymphocyte-regulated 4B)
- Zdhhc15 (zinc finger, DHHC domain containing 15)

Gene set: GOBP_REGULATION_OF_DENDRITIC_SPINE_MORPHOGENESIS
regulation of dendritic spine morphogenesis
Exact source: GO:0061001
